Transcription factor: Zfp879 (zinc finger protein 879)
Species: Mus musculus
Database: DoRothEA, low-confidence levels D and E
Confidence scale: A (highest, curated) to E (lowest, predicted from motifs or co-expression)

Confidence E, positive mode of regulation (143):
1700030K09Rik, 2310057M21Rik, Aasdh, Actr6, Ankrd46, Arfip1, Atg4c, Bbs10, Bcdin3d, Bmi1, Btrc, C87436, Casp8ap2, Ccdc127, Ccdc142, Cep19, Cep78, Chmp7, Chtop, Cog2, Cript, D030056L22Rik, Dcaf17, Ercc4, Exd2,
Exosc3, Ferry3, Gemin6, Gin1, Golga1, Heatr6, Hikeshi, Hp1bp3, Hspa1l, Ints8, Ipo11, Jrk, Jrkl, Kbtbd6, Kbtbd7, Kctd21, Kctd6, Klhl12, Kmt5b, Lig4, Lman2l, Lyset, Lzic, Map3k4, Med17,
Med7, Mettl18, Mettl4, Mkks, Mrps31, Msantd4, Mterf1a, Mterf1b, Mtnap1, Mto1, Mtrfr, Nars2, Nmnat1, Nol8, Nup42, Otud3, Paxip1, Pcgf1, Pcid2, Pip4k2b, Plpbp, Ppid, Pwwp2a, Pygo2, Rbbp5,
Rbm22, Resf1, Ric8b, Rmi1, Rufy1, Saysd1, Scyl3, Senp8, Snapc3, Sugt1, Supt20, Taf1a, Taf5, Tasor, Tbccd1, Tefm, Tfcp2, Thap1, Thap2, Thnsl1, Tmem170, Tmem260, Trim32, Trim65, Trim68,
Trmt10a, Trmt1l, Tti2, Tubd1, Tubgcp4, Utp14a, Utp14b, Vps50, Wdcp, Wdr5b, Wdr89, Zbtb40, Zc3h10, Zc3h11a, Zfp112, Zfp180, Zfp202, Zfp3, Zfp322a, Zfp354a, Zfp37, Zfp605, Zfp62, Zfp623, Zfp637,
Zfp661, Zfp691, Zfp74, Zfp78, Zfp780b, Zfp786, Zfp790, Zfp82, Zfp84, Zfp90, Zfy1, Zfy2, Zkscan5, Zscan20, Zscan21, Zscan22, Zscan26, Zswim3
